Set: u-266 cell
Species: Homo sapiens
Database: Harmonizome dataset TISSUES Text-mining Tissue Protein Expression Evidence Scores
Description: Human multiple myeloma cell line; established from the peripheral blood of a 53-year-old man with IgE-secreting myeloma (refractory, terminal) in 1968. (BRENDA Tissue and Enzyme Source Ontology, BTO_0001594)
Set type: tissue
Association: protein-tissue associations from automated text-mining of biomedical literature
Measurement: association by text-mining

Genes (124):
- IL6 (interleukin 6)
- STAT3 (signal transducer and activator of transcription 3)
- USHBP1 (USH1 protein network component harmonin binding protein 1)
- IFNA1 (interferon alpha 1)
- JAK1 (Janus kinase 1)
- IL6R (interleukin 6 receptor)
- BCL2L1 (BCL2 like 1)
- CASP3 (caspase 3)
- ANXA5 (annexin A5)
- BIRC5 (baculoviral IAP repeat containing 5)
- JAK2 (Janus kinase 2)
- WSB2 (WD repeat and SOCS box containing 2)
- IFNAR2 (interferon alpha and beta receptor subunit 2)
- TYK2 (tyrosine kinase 2)
- NUP155 (nucleoporin 155)
- CCND1 (cyclin D1)
- BAX (BCL2 associated X, apoptosis regulator)
- AKT1 (AKT serine/threonine kinase 1)
- MCC (MCC regulator of Wnt signaling pathway)
- CDKN2A (cyclin dependent kinase inhibitor 2A)
- CARD14 (caspase recruitment domain family member 14)
- HSP90AA1 (heat shock protein 90 alpha family class A member 1)
- ITGA5 (integrin subunit alpha 5)
- MAP1LC3B (microtubule associated protein 1 light chain 3 beta)
- CASP8 (caspase 8)
- NOP2 (NOP2 nucleolar protein)
- IL9R (interleukin 9 receptor)
- PRKCB (protein kinase C beta)
- TNFSF10 (TNF superfamily member 10)
- PTPN11 (protein tyrosine phosphatase non-receptor type 11)
- PARP1 (poly(ADP-ribose) polymerase 1)
- MTOR (mechanistic target of rapamycin kinase)
- FGFR3 (fibroblast growth factor receptor 3)
- SDC1 (syndecan 1)
- IFNAR1 (interferon alpha and beta receptor subunit 1)
- BCL2L11 (BCL2 like 11)
- CASP9 (caspase 9)
- DNMT3A (DNA methyltransferase 3 alpha)
- TGM6 (transglutaminase 6)
- CD320 (CD320 molecule)
- PTPRD (protein tyrosine phosphatase receptor type D)
- PTPN12 (protein tyrosine phosphatase non-receptor type 12)
- CRKL (CRK like proto-oncogene, adaptor protein)
- TANK (TRAF family member associated NFKB activator)
- VEGFA (vascular endothelial growth factor A)
- SIVA1 (SIVA1 apoptosis inducing factor)
- PDIA6 (protein disulfide isomerase family A member 6)
- SSX4 (SSX family member 4)
- CDK4 (cyclin dependent kinase 4)
- SSX4B (SSX family member 4B)
- PTK7 (protein tyrosine kinase 7 (inactive))
- FADD (Fas associated via death domain)
- SLAMF6 (SLAM family member 6)
- XIAP (X-linked inhibitor of apoptosis)
- RAB25 (RAB25, member RAS oncogene family)
- KRT6A (keratin 6A)
- TNFRSF10B (TNF receptor superfamily member 10b)
- TP63 (tumor protein p63)
- PDCD5 (programmed cell death 5)
- CD38 (CD38 molecule)
- MIRLET7B (microRNA let-7b)
- SRC (SRC proto-oncogene, non-receptor tyrosine kinase)
- STAT1 (signal transducer and activator of transcription 1)
- CES2 (carboxylesterase 2)
- ULBP2 (UL16 binding protein 2)
- RHOD (ras homolog family member D)
- SSX1 (SSX family member 1)
- PIAS3 (protein inhibitor of activated STAT 3)
- RASSF1 (Ras association domain family member 1)
- HRAS (HRas proto-oncogene, GTPase)
- HRK (harakiri, BCL2 interacting protein)
- TNFSF13B (TNF superfamily member 13b)
- SPA17 (sperm autoantigenic protein 17)
- CCNB1 (cyclin B1)
- TNFRSF10A (TNF receptor superfamily member 10a)
- MAPK8 (mitogen-activated protein kinase 8)
- CFH (complement factor H)
- IGLV2-14 (immunoglobulin lambda variable 2-14)
- NFKBIA (NFKB inhibitor alpha)
- BAG2 (BAG cochaperone 2)
- PRMT1 (protein arginine methyltransferase 1)
- XBP1 (X-box binding protein 1)
- STX3 (syntaxin 3)
- MAGEC1 (MAGE family member C1)
- IGLL5 (immunoglobulin lambda like polypeptide 5)
- DDB1 (damage specific DNA binding protein 1)
- PRDM1 (PR/SET domain 1)
- PSMC6 (proteasome 26S subunit, ATPase 6)
- RHOA (ras homolog family member A)
- DDIT3 (DNA damage inducible transcript 3)
- H3-7 (H3.7 histone (putative))
- NPTN (neuroplastin)
- STAT2 (signal transducer and activator of transcription 2)
- H3-3B (H3.3 histone B)
- H3-3A (H3.3 histone A)
- HSP90AB1 (heat shock protein 90 alpha family class B member 1)
- IRS1 (insulin receptor substrate 1)
- LYN (LYN proto-oncogene, Src family tyrosine kinase)
- TP53 (tumor protein p53)
- TNFRSF11B (TNF receptor superfamily member 11b)
- CBL (Cbl proto-oncogene)
- HDAC1 (histone deacetylase 1)
- MAPK3 (mitogen-activated protein kinase 3)
- RAPGEF1 (Rap guanine nucleotide exchange factor 1)
- HNRNPA1 (heterogeneous nuclear ribonucleoprotein A1)
- DNMT1 (DNA methyltransferase 1)
- STX4 (syntaxin 4)
- CDK2 (cyclin dependent kinase 2)
- BCL2 (BCL2 apoptosis regulator)
- ACTB (actin beta)
- AK6 (adenylate kinase 6)
- NOG (noggin)
- IFNA21 (interferon alpha 21)
- RELA (RELA proto-oncogene, NF-kB subunit)
- RNGTT (RNA guanylyltransferase and 5'-phosphatase)
- E2F4 (E2F transcription factor 4)
- TNFSF11 (TNF superfamily member 11)
- PTPN6 (protein tyrosine phosphatase non-receptor type 6)
- ACTG1 (actin gamma 1)
- CD22 (CD22 molecule)
- IL4 (interleukin 4)
- CSF2 (colony stimulating factor 2)
- JUN (Jun proto-oncogene, AP-1 transcription factor subunit)
- IFNA17 (interferon alpha 17)
